# Runx3 (runt related transcription factor 3)

Organism: Mus musculus
Source: TFLink, small-scale evidence

Targets (8):
- Pirb (paired Ig-like receptor B): inferred by curator [TRRUST]; PMID 21555536, 29087512
- Ccr7 (C-C motif chemokine receptor 7): chromatin immunoprecipitation assay, inferred by curator [GTRD, TRRUST]; PMID 29087512, 16027362, 27924024
- Cldn7 (claudin 7): inferred by curator [TRRUST]; PMID 19706291, 29087512
- Itgae (integrin alpha E, epithelial-associated): inferred by curator [TRRUST]; PMID 29087512, 16034110
- Slc22a17 (solute carrier family 22 (organic cation transporter), member 17): inferred by curator [TRRUST]; PMID 29087512, 19229297
- Cd4 (CD4 antigen): inferred by curator [TRRUST]; PMID 29087512, 24836425, 16034110, 23310955
- Thbs1 (thrombospondin 1): inferred by curator [TRRUST]; PMID 29087512, 23846726
- Ifng (interferon gamma): inferred by curator [TRRUST]; PMID 20574006, 24415943, 29087512
